Gene set: establishment or maintenance of apical/basal cell polarity (GO:0035088)
Species: Caenorhabditis elegans
Database: WormEnrichr library GO Biological Process 2018
Set type: genes annotated to a Gene Ontology biological process

Genes (11):
pod-2, acs-1, sptl-1, lin-26, crb-1, dlg-1, let-413, par-3, mics-1, let-767, F23C8.13
